# H3K36me3_Stomach Mucosa

Organism: Homo sapiens
Source: Harmonizome dataset Roadmap Epigenomics Histone Modification Site Profiles
Set type: histone modification site profile
Association: gene-histone modification site profile associations by modification of histone near gene in cell or tissue
Measurement: histone DNA-binding by ChIP-seq

Genes (115):
ALKBH6, ANKRD17, BANF1, BMS1P4, C11ORF48, C12orf57, C15orf40, CA2, CDC20, COQ6, CREB3L1, CRIPAK, CTRL, CYB5D1, DENND4B, DQX1, DYNLT4, EBLN2, EIF1AD, ELMOD3, ESF1, FAM161B, FES, GALNT7, GDPD3,
GMDS, GPATCH11, HAL, HEATR5B, HECTD3, HNRNPA2B1, ISCU, KCNK7, LIAS, LINC00261, LRRC66, MATN1, MIR128-1, MIR200B, MIR29A, MIR331, MIR3916, MIR451A, MIR451B, MIR4530, MIR455, MIR4632, MIR4672, MIR4685, MIR4711,
MIR4721, MIR4730, MIR4804, MIR608, MIR922, MIRLET7D, MST1R, NAA38, NBPF10, NDUFAF5, PA2G4, PCDHGA10, PGBD3, PHF11, PLA2G4B, PPP4R3B, PRSS48, RETSAT, RHOT2, RPL9, SCAMP3, SCRG1, SDF2, SDHD, SF3B4,
SLC39A14, SNORA41, SNORA53, SNORA54, SNORA5C, SNORA70, SNORA72, SNORA8, SNORD101, SNORD116-17, SNORD116-19, SNORD15B, SNORD1B, SNORD29, SNORD30, SNORD31, SNORD33, SNORD34, SNORD5, SNORD51, SNORD83A, SNORD88A, SNORD88B, SNX1, SOX21,
SP2, TESK1, TIMM8B, TMEM150A, TMPO, TXNIP, UPF3A, UQCC3, USP21, USP5, UTP14C, VSIG2, ZMIZ2, ZNF189, ZNF404
